Relations of Homo sapiens GTF2E2 in curated interaction databases, through Pathway Commons

GTF2E2 interacts with ACAA1 (IntAct/BioGRID) [PMID 28514442, 33961781]; ACTA1 (HPRD) [PMID 11780067]; ACTBL2 (IntAct/BioGRID) [PMID 28514442, 33961781]; ACTC1 (BioGRID) [PMID 30890647]; ACTL6A (HPRD) [PMID 11780067]; ADAR (BioGRID) [PMID 32433965]; ADSL (IntAct/BioGRID) [PMID 28514442]; AK1 (BioGRID) [PMID 33961781]; AK4 (IntAct/BioGRID) [PMID 28514442, 33961781]; APEX1 (BioGRID) [PMID 28986522]; APP (BioGRID) [PMID 21244100, 21832049]; ARC (HPRD) [PMID 11780067]; ARL4D (BioGRID) [PMID 35844135]; ASPH (BioGRID) [PMID 33961781]; ATF2 (BIND) [PMID 15546613]; ATF7IP (BioGRID/HPRD) [PMID 10777215, 19106100]; ATP6V0A1 (BioGRID) [PMID 33961781]; BLVRB (IntAct/BioGRID) [PMID 28514442, 33961781]; BRD4 (BioGRID) [PMID 32416067]; BRD7 (BioGRID) [PMID 30940648]; CAB39 (IntAct/BioGRID) [PMID 28514442]; CASP8 (IntAct) [PMID 34591642]; CBX3 (BioGRID) [PMID 34079125]; CCNH (IntAct/HPRD) [PMID 11113176, 33707221]; CDK7 (IntAct/BioGRID) [PMID 23064645, 29568061, 33707221].
GTF2E2 interacts with CDK8 (IntAct/BioGRID) [PMID 29568061]; CHORDC1 (IntAct/BioGRID) [PMID 28514442, 33961781]; CHUK (BIND) [PMID 15808510]; CMTR1 (IntAct/BioGRID) [PMID 28514442]; CSTF1 (IntAct/BioGRID) [PMID 28514442]; CSTF3 (IntAct/BioGRID) [PMID 28514442, 33961781]; CTNNB1 (BIND) [PMID 15592430]; CYRIB (IntAct/BioGRID) [PMID 28514442, 33961781]; DBNL (IntAct/BioGRID) [PMID 28514442, 33961781]; DDX23 (BioGRID) [PMID 34079125]; DIS3 (IntAct/BioGRID) [PMID 28514442]; DNAJC2 (IntAct/BioGRID) [PMID 28514442, 33961781]; DNAJC9 (BioGRID) [PMID 33957083]; DNM2 (BioGRID) [PMID 17643375]; DUSP3 (IntAct/BioGRID) [PMID 28514442]; E2F1 (BIND) [PMID 11799067, 15706352]; E2F2 (BIND) [PMID 15706352]; E2F3 (BIND) [PMID 15706352]; E2F4 (BIND) [PMID 11799067, 15525513, 15706352, 15782160]; EEF1A2 (IntAct/BioGRID) [PMID 28514442, 33961781]; EEF1G (BioGRID) [PMID 26344197]; EFHD2 (IntAct/BioGRID) [PMID 28514442, 33961781]; EFTUD2 (BioGRID) [PMID 28515276]; EIF2A (IntAct/BioGRID) [PMID 28514442, 33961781]; EIF3F (BioGRID) [PMID 31527668].
GTF2E2 interacts with EIF3J (IntAct/BioGRID) [PMID 28514442, 33961781]; EIF5B (IntAct/BioGRID) [PMID 28514442]; ERBB2 (BIND) [PMID 15380516]; ERCC2 (IntAct/DIP) [PMID 27193682, 33707221]; ERCC3 (IntAct/DIP/BioGRID/HPRD) [PMID 7926747, 8152490, 27193682, 33707221, 35831314]; ERCC6 (HPRD) [PMID 8999876]; ESR1 (BIND/IntAct/BioGRID) [PMID 15808510, 31527615]; ETF1 (IntAct/BioGRID) [PMID 28514442, 33961781]; EXOC4 (BioGRID) [PMID 17643375]; EXOC8 (IntAct/BioGRID) [PMID 32296183]; FARSB (IntAct/BioGRID) [PMID 28514442, 33961781]; FBXW7 (BioGRID) [PMID 33658012]; FEN1 (IntAct/BioGRID) [PMID 28514442, 33961781]; FOS (BioGRID) [PMID 8628277]; FUBP1 (BIND) [PMID 15502847]; GATD3 (IntAct/BioGRID) [PMID 28514442, 33961781]; GINS1 (IntAct/BioGRID) [PMID 28514442, 33961781]; GINS3 (IntAct/BioGRID) [PMID 28514442]; GINS4 (IntAct/BioGRID) [PMID 28514442]; GMPS (IntAct/BioGRID) [PMID 28514442, 33961781]; GNG10 (BioGRID) [PMID 33961781]; GRSF1 (BioGRID) [PMID 32645484]; GSPT1 (BioGRID) [PMID 33961781]; GTF2A1 (IntAct/DIP/BioGRID/HPRD) [PMID 9618479, 11509574, 11780067, 27193682, 33707221, 35831314]; GTF2A2 (IntAct/DIP) [PMID 27193682, 33707221].
GTF2E2 interacts with GTF2B (IntAct/DIP/BioGRID/HPRD) [PMID 11113176, 11780067, 12665589, 27193682, 33707221]; GTF2E1 (IntAct/DIP/BioGRID/HPRD) [PMID 7926747, 9677423, 11113176, 11780067, 12665589, 16547462 and 10 more]; GTF2F1 (IntAct/DIP/BioGRID/HPRD) [PMID 9677423, 11113176, 11780067, 27193682, 33707221, 35831314]; GTF2F2 (IntAct/DIP/BioGRID/HPRD) [PMID 9677423, 11113176, 27193682, 33707221, 35831314]; GTF2H1 (IntAct/HPRD) [PMID 12665589, 33707221]; GTF2H2 (IntAct/DIP) [PMID 27193682, 33707221]; GTF2H3 (IntAct/DIP) [PMID 27193682, 33707221]; GTF2H4 (IntAct/DIP/HPRD) [PMID 11780067, 27193682, 33707221]; GTF2H5 (IntAct/DIP) [PMID 27193682, 33707221]; H1-2 (IntAct/BioGRID) [PMID 30021884]; H2BC10 (BioGRID) [PMID 34079125]; H2BC4 (BioGRID) [PMID 34079125]; H2BC6 (BioGRID) [PMID 34079125]; H2BC7 (BioGRID) [PMID 34079125]; H2BC8 (BioGRID) [PMID 34079125]; H3C1 (IntAct/BioGRID) [PMID 29568061]; H3C10 (IntAct/BioGRID) [PMID 29568061]; H3C11 (IntAct/BioGRID) [PMID 29568061]; H3C12 (IntAct/BioGRID) [PMID 29568061]; H3C2 (IntAct/BioGRID) [PMID 29568061]; H3C3 (IntAct/BioGRID) [PMID 29568061]; H3C4 (IntAct/BioGRID) [PMID 29568061]; H3C6 (IntAct/BioGRID) [PMID 29568061]; H3C7 (IntAct/BioGRID) [PMID 29568061]; H3C8 (IntAct/BioGRID) [PMID 29568061].
GTF2E2 interacts with H4C1 (BIND) [PMID 15765097]; H4C11 (BIND) [PMID 15765097]; H4C12 (BIND) [PMID 15765097]; H4C13 (BIND) [PMID 15765097]; H4C14 (BIND) [PMID 15765097]; H4C15 (BIND) [PMID 15765097]; H4C16 (BIND) [PMID 15765097]; H4C2 (BIND) [PMID 15765097]; H4C3 (BIND) [PMID 15765097]; H4C4 (BIND) [PMID 15765097]; H4C5 (BIND) [PMID 15765097]; H4C6 (BIND) [PMID 15765097]; H4C8 (BIND) [PMID 15765097]; H4C9 (BIND) [PMID 15765097]; HDAC1 (BIND) [PMID 15674334]; HDGFL2 (IntAct/BioGRID) [PMID 28514442, 33961781]; HDLBP (IntAct/BioGRID) [PMID 28514442, 33961781, 36244648]; HIBCH (IntAct/BioGRID) [PMID 28514442, 33961781]; HMGN5 (IntAct/BioGRID) [PMID 28514442, 33961781]; HNRNPA1 (BioGRID) [PMID 17643375]; HSCB (IntAct) [PMID 24606901]; HSP90AB1 (BioGRID) [PMID 17643375]; IBA57 (IntAct/BioGRID) [PMID 28514442, 33961781]; IFI35 (BIND) [PMID 15380516]; JUN (BIND/BioGRID) [PMID 8628277, 15546613].
GTF2E2 interacts with KAT5 (IntAct/BioGRID) [PMID 32296183]; KLF5 (BioGRID/HPRD) [PMID 9089417]; LNX1 (BioGRID) [PMID 29121065]; LRRC40 (IntAct/BioGRID) [PMID 28514442, 33961781]; LYPLA1 (IntAct/BioGRID) [PMID 28514442]; LZTFL1 (BioGRID) [PMID 33961781]; MCC (IntAct/BioGRID) [PMID 21988832]; MCTS1 (IntAct/BioGRID) [PMID 28514442, 33961781]; MDC1 (IntAct/BioGRID) [PMID 28514442, 33961781]; MDM2 (BioGRID/HPRD) [PMID 9271120]; MED1 (HPRD) [PMID 11780067]; MED10 (IntAct) [PMID 33707221]; MED11 (IntAct) [PMID 33707221]; MED14 (IntAct) [PMID 33707221]; MED15 (IntAct) [PMID 33707221]; MED16 (IntAct) [PMID 33707221]; MED17 (IntAct) [PMID 33707221]; MED18 (IntAct) [PMID 33707221]; MED19 (IntAct) [PMID 33707221]; MED20 (IntAct) [PMID 33707221]; MED21 (IntAct/HPRD) [PMID 11780067, 33707221]; MED22 (IntAct) [PMID 33707221]; MED23 (IntAct) [PMID 33707221]; MED24 (IntAct) [PMID 33707221]; MED25 (IntAct) [PMID 33707221].
GTF2E2 interacts with MED27 (IntAct) [PMID 33707221]; MED28 (IntAct) [PMID 33707221]; MED29 (IntAct) [PMID 33707221]; MED30 (IntAct) [PMID 33707221]; MED31 (IntAct) [PMID 33707221]; MED4 (IntAct) [PMID 33707221]; MED6 (IntAct) [PMID 33707221]; MED7 (IntAct) [PMID 33707221]; MED8 (IntAct) [PMID 33707221]; MED9 (IntAct) [PMID 33707221]; MESD (IntAct/BioGRID) [PMID 28514442, 33961781]; MIS18A (IntAct/BioGRID) [PMID 28514442, 33961781]; MMS19 (BioGRID) [PMID 22678362]; MNAT1 (IntAct/HPRD) [PMID 11113176, 33707221]; MOV10 (BioGRID) [PMID 22658674]; MTA2 (BioGRID) [PMID 17643375]; MTX3 (BioGRID) [PMID 33961781]; MYC (BIND) [PMID 15856024]; NAA15 (IntAct/BioGRID) [PMID 28514442, 33961781]; NAA40 (BioGRID) [PMID 33916271]; NARS1 (IntAct/BioGRID) [PMID 28514442, 33961781]; NCOA3 (BIND) [PMID 15808510]; NFATC2 (BIND) [PMID 15897878]; NHERF2 (IntAct/BioGRID) [PMID 28514442]; NUP62 (HPRD) [PMID 11113176].
GTF2E2 interacts with NXF1 (BioGRID) [PMID 22658674]; OIP5 (IntAct/BioGRID) [PMID 28514442, 33961781]; ORC2 (BIND) [PMID 15910003]; PACSIN2 (IntAct/BioGRID) [PMID 28514442]; PBDC1 (BioGRID) [PMID 22863883]; PDCD10 (IntAct/BioGRID) [PMID 28514442, 33961781]; PDF (BioGRID) [PMID 33961781]; PHKA1 (BioGRID) [PMID 33961781]; PHPT1 (IntAct/BioGRID) [PMID 28514442, 33961781]; PICK1 (IntAct/BioGRID) [PMID 32296183]; PIN1 (BioGRID) [PMID 33961781]; PML (BioGRID) [PMID 34795231]; PMVK (IntAct/BioGRID) [PMID 28514442, 33961781]; POLR2A (BIND/IntAct/DIP/BioGRID) [PMID 12665589, 15808510, 15899964, 26344197, 27193682, 33707221 and 1 more]; POLR2B (IntAct/DIP/BioGRID) [PMID 27193682, 33707221, 35831314]; POLR2C (IntAct/DIP/BioGRID) [PMID 27193682, 33707221, 35831314]; POLR2D (IntAct/DIP) [PMID 27193682, 33707221]; POLR2E (IntAct/DIP/BioGRID) [PMID 27193682, 33707221, 35831314]; POLR2F (IntAct/DIP) [PMID 27193682, 33707221]; POLR2G (IntAct/DIP/BioGRID) [PMID 27193682, 33707221, 35831314]; POLR2H (IntAct/DIP/BioGRID) [PMID 27193682, 33707221, 35831314]; POLR2I (IntAct/DIP) [PMID 27193682, 33707221]; POLR2J (IntAct/DIP) [PMID 27193682, 33707221]; POLR2K (IntAct/DIP/BioGRID) [PMID 27193682, 33707221, 35831314]; POLR2L (IntAct/DIP) [PMID 27193682, 33707221].
GTF2E2 interacts with PPME1 (IntAct/BioGRID) [PMID 28514442, 33961781]; PPP1R8 (IntAct/BioGRID) [PMID 28514442, 33961781]; PRKCA (BioGRID) [PMID 33961781]; PRKCD (BIND) [PMID 12805378]; PTPN11 (IntAct/BioGRID) [PMID 28514442, 33961781]; PYM1 (IntAct/BioGRID) [PMID 28514442, 33961781]; RAD23A (BioGRID) [PMID 19292762]; RAF1 (BioGRID) [PMID 36244648]; RARA (BIND) [PMID 12805378]; RBL2 (BIND) [PMID 15525513]; RBM12 (IntAct/BioGRID) [PMID 28514442, 33961781]; REST (BIND) [PMID 15035981]; RNF20 (IntAct/BioGRID) [PMID 28514442, 33961781]; RP2 (BioGRID) [PMID 33961781]; RPRD1A (IntAct/BioGRID) [PMID 28514442]; RPS6 (BioGRID) [PMID 34079125]; SART3 (BioGRID) [PMID 26344197]; SBDS (IntAct/BioGRID) [PMID 28514442, 33961781]; SEC24D (BioGRID) [PMID 22863883]; SF3A1 (IntAct/BioGRID) [PMID 28514442]; SHMT2 (BioGRID) [PMID 22658674]; SIN3A (BioGRID) [PMID 26344197]; SLK (IntAct/BioGRID) [PMID 28514442, 33961781]; SMARCA4 (BIND/HPRD) [PMID 11780067, 15035981]; SMARCB1 (HPRD) [PMID 11780067].
GTF2E2 interacts with SMARCC1 (HPRD) [PMID 11780067]; SMARCC2 (BIND/HPRD) [PMID 11780067, 15035981]; SMARCD1 (HPRD) [PMID 11780067]; SMARCE1 (HPRD) [PMID 11780067]; SND1 (BioGRID/HPRD) [PMID 7651391]; SNX5 (IntAct/BioGRID) [PMID 28514442, 33961781]; SP1 (BIND) [PMID 15674334]; SPRYD4 (IntAct/BioGRID) [PMID 28514442]; SRRT (IntAct/BioGRID) [PMID 28514442]; STX7 (IntAct/BioGRID) [PMID 28514442, 33961781]; SUPT16H (HPRD) [PMID 10792464]; TACC3 (IntAct/BioGRID) [PMID 28514442]; TAF1 (BIND/HPRD) [PMID 11780067, 15899964]; TAF7 (BioGRID) [PMID 35831314]; TAGLN (IntAct) [PMID 32774160]; TBP (IntAct/DIP/BioGRID/HPRD) [PMID 9677423, 11113176, 27193682, 33707221]; TCEA1 (IntAct/DIP/BioGRID) [PMID 27193682, 35831314]; TCF7L2 (BIND) [PMID 16007074]; TERF2IP (BioGRID) [PMID 34079125]; TLN1 (IntAct/BioGRID) [PMID 28514442, 33961781]; TOMM34 (IntAct/BioGRID) [PMID 28514442, 33961781]; TOP1 (IntAct/BioGRID) [PMID 28514442]; TP53 (BIND/BioGRID) [PMID 14623878, 15607964, 15674334, 35831314]; TPP2 (IntAct/BioGRID) [PMID 28514442, 33961781]; TPR (BioGRID) [PMID 17643375].
GTF2E2 interacts with TRIM25 (BioGRID) [PMID 29117863]; TRIM67 (BioGRID) [PMID 36215168]; TSFM (IntAct/BioGRID) [PMID 28514442, 33961781]; TUBB (HPRD) [PMID 11780067]; UBA6 (IntAct/BioGRID) [PMID 28514442]; UBE2T (IntAct/BioGRID) [PMID 28514442, 33961781]; UBLCP1 (IntAct/BioGRID) [PMID 28514442, 33961781]; UBR5 (BioGRID) [PMID 17643375]; UGP2 (IntAct/BioGRID) [PMID 28514442]; VRK1 (IntAct/BioGRID) [PMID 28514442, 33961781]; WDHD1 (IntAct/BioGRID) [PMID 28514442, 33961781]; XPA (BioGRID/HPRD) [PMID 7876263]; XRCC5 (BIND) [PMID 15910003]; XRCC6 (BioGRID) [PMID 30585729]; YARS1 (IntAct/BioGRID) [PMID 28514442, 33961781]; ZBTB17 (BIND) [PMID 15856024]; ZMPSTE24 (IntAct/BioGRID) [PMID 28514442]; ZNF236 (BIND) [PMID 15897878]; ZNF330 (BioGRID) [PMID 34079125]; ZRANB1 (BioGRID) [PMID 35944360]; ZRANB2 (IntAct/BioGRID) [PMID 28514442].
GTF2E2 is in a complex with BRCA1 (CORUM) [PMID 9159119]; ERCC2 (CORUM) [PMID 9159119, 9305922]; ERCC3 (CORUM) [PMID 9159119, 9305922]; GTF2B (CORUM) [PMID 9159119, 9305922]; GTF2E1 (IntAct/CORUM) [PMID 9159119, 9305922, 9836642, 14681455, 27639436]; GTF2F1 (CORUM) [PMID 9159119, 9305922]; GTF2F2 (CORUM) [PMID 9159119, 9305922]; GTF2H1 (CORUM) [PMID 9159119, 9305922]; GTF2H2 (CORUM) [PMID 9159119, 9305922]; GTF2H3 (CORUM) [PMID 9159119, 9305922]; GTF2H4 (CORUM) [PMID 9159119, 9305922]; MED21 (CORUM) [PMID 9159119]; POLR2A (CORUM) [PMID 9159119, 9305922]; POLR2B (CORUM) [PMID 9159119, 9305922]; POLR2C (CORUM) [PMID 9159119, 9305922]; POLR2D (CORUM) [PMID 9159119, 9305922]; POLR2E (CORUM) [PMID 9159119, 9305922]; POLR2F (CORUM) [PMID 9159119, 9305922]; POLR2G (CORUM) [PMID 9159119, 9305922]; POLR2H (CORUM) [PMID 9159119, 9305922]; POLR2I (CORUM) [PMID 9159119, 9305922]; POLR2J (CORUM) [PMID 9159119, 9305922]; POLR2K (CORUM) [PMID 9159119, 9305922]; POLR2L (CORUM) [PMID 9159119, 9305922]; TBP (CORUM) [PMID 9159119, 9305922].